Organism: Mus musculus
Source: MSigDB 2026.2.Mm, GO biological process

Members (18):
Suv39h1, Dnmt3l, a, Axin1, Morc1, Ddb1, Stpg4, Suv39h2, Tle6, Zfp57, Padi6, Dppa3, Dcaf13, Tet3, Mettl23, Tet1, Kdm1b, Zfp445

Gene list: GOBP_EPIGENETIC_PROGRAMMING_IN_THE_ZYGOTIC_PRONUCLEI
epigenetic programming in the zygotic pronuclei
Exact source: GO:0044725
